Gene list: mhc class ii protein complex
Species: Homo sapiens
Database: Harmonizome dataset COMPARTMENTS Text-mining Protein Localization Evidence Scores
Description: A transmembrane protein complex composed of an MHC class II alpha and MHC class II beta chain, and with or without a bound peptide or polysaccharide antigen. (Gene Ontology, GO_0042613)
Set type: cellular component
Association: protein-cellular component associations from automated text-mining of biomedical literature
Measurement: association by text-mining

Genes (226):
CD86 CD80 CD4 CIITA CD40 HLA-DRB1 ITGAM CD83 RFX5 HLA-DMA RFXAP ICAM1 CSF2 MARCHF1 FOXP3 LY75 CD276 CCR7 HLA-B RFX1 RFXANK TLR4 TLR2 ITGAE AIF1
CD207 CD19 ZBTB7B EDA TNF CD1D SIRPA CD68 CD5 HLA-DPB1 IL1B CD40LG ZXDC CD69 CD44 CD163 TLR9 CD1C IL4 CD74 STAT1 MYD88 MOG CCR2 LAG3
FOXN1 ITGAL ZXDA IL10 CX3CR1 CD1B CD200 HLA-C FLT3 IL2 ANKRA2 THY1 CD209 ITGAD MRC1 CD8A MBP FER CCL2 OSTC CDR1 CTLA4 IDO1 VCAM1 CXCL10
CD79A HLA-DQB3 LAMP1 LYZ CD34 HLA-DRB5 ARG1 CCL21 PTPRC HLA-DRB4 TGFB1 IRF1 HLA-DQA2 SPPL2A TSPO S100A9 HLA-DQA1 DCT IFNA1 MRPL33 GJB6 AIRE CCL19 CD200R1 IFNG
GZMB TLR3 IRF4 MARCHF8 CTSS CCR5 B2M TNFSF4 IL12B ZBTB46 PRDM1 CCL3 NELFCD CCL22 RETNLB HLA-E ZCCHC7 BCR HLA-A MIF CXCL1 SOCS1 IL17A PRF1 IL6
BTNL2 CD9 CD274 IL2RA IL1A TFRC IRAK3 NOS2 CFAP70 FUT2 FASLG MSR1 SLC46A2 TSHR CD8B TREM1 TRAC TNFRSF18 CXCL9 GFAP NCR1 CCL5 PMEL LUM IFNAR1
RAG2 IRF2 IL23A SPATA19 CD48 TSLP TBX21 RELB CD81 STAT3 CD53 CD37 BATF3 RAG1 NCAM1 PDCD1LG2 GMEB2 ARL14 CTCF CD38 FCGR2B USH2A CD63 CR1 CD58
CSF2RB CTCFL STAT6 IFNGR1 CDR2 TG CD24 HLA-DOA CD82 CCL25 GATA3 LTA CLEC2D IL19 SELL CXCR3 HLA-DMB CSF1R KPNA6 CARD17P CCR6 ICAM3 HBA1 BTNL9 CD22
GYPC HBA2 PSMC5 CD79B RUNX3 ITGAX SLC8A3 TLR6 JAK1 P2RX7 TLR7 ANGPTL1 VEGFA IRF7 MARCHF9 RIGI CTSD HECA PRKN IL17F NCCRP1 PRNT MAFB HMGB1 TNFRSF1A
TIPARP
